# plasma lipoprotein particle remodeling

Organism: Homo sapiens
Source: Harmonizome dataset GO Biological Process Annotations 2015
Set type: biological process

The acquisition, loss or modification of a protein or lipid within a plasma lipoprotein particle, including the hydrolysis of triglyceride by hepatic lipase, with the subsequent loss of free fatty acid, and the esterification of cholesterol by phosphatidylcholine-sterol O-acyltransferase (lecithin cholesterol acyltransferase; LCAT). (Gene Ontology, GO_0034369)

Genes (23):
ABCA5, ABCG1, AGT, AGTR1, APOA1, APOA2, APOA5, APOB, APOC1, APOC2, APOC3, APOE, APOM, CETP, LCAT, LIPC, LIPG, LPL, MPO, PLA2G2A, PLA2G7, PLTP, SCARB1

Link: http://amigo.geneontology.org/amigo/term/GO:0034369
